Gene list: MP_ABNORMAL_EMBRYONIC_NEUROEPITHELIUM_PRIMARY_CILIUM_MORPHOLOGY
Species: Mus musculus
Database: MSigDB 2026.2.Mm, Mammalian Phenotype Ontology
Description: any structural anomaly of the primary non-motile microtubule-based structures of the embryonic neuroepithelium which are typically short and straight, project apically into the neural tube lumen, and play an essential role in Sonic hedgehog (Shh) signalling and neural tube patterning
Exact source: MP:0013213

Members (13):
- 4933427D14Rik (RIKEN cDNA 4933427D14 gene)
- Atmin (ATM interactor)
- Cc2d2a (coiled-coil and C2 domain containing 2A)
- Ccp110 (centriolar coiled coil protein 110)
- Cdk20 (cyclin dependent kinase 20)
- Cep152 (centrosomal protein 152)
- Cep164 (centrosomal protein 164)
- Cep55 (centrosomal protein 55)
- Dync2i2 (dynein 2 intermediate chain 2)
- Dynll1 (dynein light chain LC8-type 1)
- Intu (inturned planar cell polarity protein)
- Ppp1r35 (protein phosphatase 1, regulatory subunit 35)
- Tctn3 (tectonic family member 3)
